PEAK1 (pseudopodium enriched atypical kinase 1)
Homo sapiens, KEA3, ARCHS4.coexp library

Content: genes co-expressed with the kinase across public RNA-seq samples

Co-expressed genes (300):
USP33, ZNF431, MBD5, CFAP92, EFCAB6, UNC80, ROCK1P1, MORC4, GYG2P1, ZNF264, OPRD1, REV3L, SZT2, NAV1, ABCA9, WDPCP, VPS53, FCRL5, ZNF891, SKINT1L, SULT1B1, ATXN3, MAGI2, MYLK3, FAM221A,
DNAJC10, TMEM45A, NEGR1, SLC9A4, ZNF519, CLN5, ZNF562, PCSK7, XAF1, PKD1L2, B4GALNT2, ZDHHC15, GK5, CFAP54, ARHGAP22, SRD5A1, CYB5R4, ARHGEF9, GSTO2, MYORG, USP8, SFT2D2, ARHGAP28, ASB3, CSPG4P12,
MGAT4C, AGO3, NAV3, ZNF774, CCDC90B, ADAMTS4, VPS13B, CACNA1C, MRPS5, RAD51D, RPAP2, ZNF670-ZNF695, CCDC144A, PHLDB1, ZNF587, CAPS2, CYP3A5, GOLGA2P5, SHPRH, RNF115, NEDD4, GLIPR1L2, GADL1, TSLIG3C, SMAD2,
FBXO15, GABPB2, GPR137C, GTF2IRD2, LAMA4, ARHGEF12, ZNF382, SLC27A5, YIPF4, MROH7, ADCY2, CYP46A1, PEX26, ASTN2, IGFL4, KCNV1, TTC7B, HTN1, ZNF37BP, ASPA, SPP2, XRCC2, CCDC30, CLIP1, CCDC144BP,
SLC16A7, SPTLC3, ZBTB37, ZNF280D, DISP2, ANKRD20A8P, CFLAR, CMSS1, CECR7, KCNE4, CRYBB2P1, RILPL2, SPATA6L, MIPOL1, TPH2, DNM1P51, TLCD2, ZNF8, TAOK1, TTC34, HNRNPA1P54, CHST12, POU5F2, LPP, KCNC4,
DELEC1, UTS2B, CACNA1D, PUS7L, WTIP, NFAT5, RILPL1, LPIN1, TCTN1, SLC22A25, INO80C, DDHD1, BLOC1S6, ACBD7, TBC1D8B, C2CD3, RASEF, STARD8, RDH16, MACF1, TCAF2, REL, HELB, ADAMTSL3, SLFN12L,
TIGD1, GSTM2, ZNF445, ODF2L, SHC4, STK33, ZSCAN30, KCNB1, KLRD1, METTL21A, ABCA6, PLEKHA5, HERC2P5, GRAMD4P3, REXO1L1P, NPIPB4, MICAL3, SLC27A1, ZBTB8A, HTRA4, CA5A, FTO, TRIM73, KPNA5, FOXD4L5,
RBMS2, HERC2P8, FSIP2, ABCC9, UGGT2, ZNF556, KCNK6, CACNA1A, POTEC, PRDM5, EFCAB3, L2HGDH, DPY19L2P2, ANKRD36, SMG1, SLC35A3, EFHC1, CCDC122, CFAP69, RPS6KA5, GNRHR2, FAM47E, ERVW-1, TFPI, ZKSCAN3,
CCDC125, TCEANC2, HLA-L, TEX9, NUPR1, SLC14A2, KIR3DX1, WHAMMP3, KIAA2012, ZNF26, HOOK3, GSG1, ZNF506, OLA1P3, CACNG8, SLC35E3, CYSLTR1, AKR1B15, OPA3, DOCK7, SCAND2P, ZBTB8B, ARL10, KLF8, TMEM212,
OPHN1, NXNL2, TRIM72, PPIAL4G, EPPIN, STK3, PGM5P2, HLA-DQA1, KYNU, SYNE1, LRCH3, OR11A1, FER, PCDHA4, ORC4, PARP15, POLR2J3, CEP43, FRK, KIAA1328, BBS5, AAK1, SPIRE2, SHISA9, EYS,
DMAC2L, FGF13, WFDC1, ZNF37A, TRAPPC3L, HLA-V, EPB41L4A, HTN3, MAB21L3, MED9, STARD9, ADAM32, ATP9B, SPINK9, CDKL5, CNKSR3, LRRC57, INTU, PDP2, FAM228B, MPV17L, ZNF793, CYB5R5, PDE4DIP, AP4S1,
GALR1, ZNF780A, FAM227A, CACNB4, ZNF621, ALG11, MCF2L2, PCSK5, ANKRD20A3P, TMEM182, CCDC169, ZNF471, TMEM192, ATP10B, BTBD19, KIF6, ANKRD36BP2, ACOT11, SBF2, ZNF585B, ZNF70, EFCAB12, TOGARAM2, APOL4, LDHAL6CP
